Organism: Candida albicans SC5314
Source: Gene Ontology annotations
Aspect: cellular component
Evidence codes: IBA biological aspect of ancestor; IDA direct assay; IEA electronic annotation; IGI genetic interaction; ISS sequence or structural similarity

Genes annotated directly (36):
- BAT21 (branched-chain-amino-acid transaminase): located in, IEA
- HMI1 (ATP-dependent 3'-5' DNA helicase): located in, IGI with SGD:S000005455 PMID:17311590; ISS PMID:17311590
- HSP60 (chaperone ATPase): located in, IEA | is active in, IBA
- IFM1 (translation initiation factor 2): located in, IEA
- MAS1 (Mas1p): located in, IDA PMID:29082232
- MAS2 (mitochondrial-processing protease subunit alpha): located in, IDA PMID:29082232
- tA(UGC)3mt: located in, ISS PMID:15449175
- tC(GCA)3mt: located in, ISS PMID:15449175
- tD(GUC)8mt: located in, ISS PMID:15449175
- tE(UUC)8mt: located in, ISS PMID:15449175
- tE(UUC)9mt: located in, ISS PMID:15449175
- tF(GAA)6mt: located in, ISS PMID:15449175
- tG(UCC)3mt: located in, ISS PMID:15449175
- tH(GUG)4mt: located in, ISS PMID:15449175
- tH(GUG)5mt: located in, ISS PMID:15449175
- tI(GAU)1mt: located in, ISS PMID:15449175
- tK(UUU)6mt: located in, ISS PMID:15449175
- tK(UUU)7mt: located in, ISS PMID:15449175
- tL(UAA)6mt: located in, ISS PMID:15449175
- tL(UAA)7mt: located in, ISS PMID:15449175
- tL(UAG)1mt: located in, ISS PMID:15449175
- tM(CAU)5mt: located in, ISS PMID:15449175
- tM(CAU)6mt: located in, ISS PMID:15449175
- tN(GUU)5mt: located in, ISS PMID:15449175
- tP(UGG)6mt: located in, ISS PMID:15449175
- tQ(UUG)6mt: located in, ISS PMID:15449175
- tR(ACG)3mt: located in, ISS PMID:15449175
- tR(UCU)6mt: located in, ISS PMID:15449175
- tS(GCU)3mt: located in, ISS PMID:15449175
- tS(UGA)4mt: located in, ISS PMID:15449175
- tT(UGU)3mt: located in, ISS PMID:15449175
- tT(UGU)4mt: located in, ISS PMID:15449175
- tV(UAC)2mt: located in, ISS PMID:15449175
- tW(UCA)1mt: located in, ISS PMID:15449175
- tY(GUA)5mt: located in, ISS PMID:15449175
- tY(GUA)6mt: located in, ISS PMID:15449175

Genes annotated directly: is active in, IBA (23):
ARG5,6, PUT2, CAALFM_C113790CA, PIM1, CAALFM_C303190CA, CAALFM_C114090WA, CAALFM_C109620CA, ECM42, CAALFM_C700060CA, CIT1, MSW1, CAALFM_C107630WA, CAALFM_C202120WA, HSP78, ARG2, POS5, CAALFM_C300340WA, CAALFM_C403730CA, CYM1, ARG8, MAM33, CAALFM_C701440WA, ISU1

Further genes annotated to more specific terms (68):
- AXL1 (Axl1p)
- CAALFM_C101580WA
- CAALFM_C103280WA
- CAALFM_C104370CA
- CAALFM_C104820CA
- CAALFM_C110470WA
- CAALFM_C111880WA
- CAALFM_C112610WA
- CAALFM_C201030WA
- CAALFM_C201740CA
- CAALFM_C203950WA
- CAALFM_C204790CA
- CAALFM_C205300CA
- CAALFM_C207190CA
- CAALFM_C207680WA
- CAALFM_C300450CA
- CAALFM_C403410WA
- CAALFM_C404820CA
- CAALFM_C500030WA
- CAALFM_C500130CA
- CAALFM_C500320WA
- CAALFM_C500820WA
- CAALFM_C501050CA
- CAALFM_C503290CA
- CAALFM_C503410CA
- CAALFM_C505250CA
- CAALFM_C601550CA (DNA-directed DNA polymerase gamma)
- CAALFM_C601980CA
- CAALFM_C602370CA
- CAALFM_C603730CA
- CAALFM_C701020CA
- CAALFM_C703000CA
- CAALFM_CR00490WA
- CAALFM_CR04140WA
- CAALFM_CR04580WA
- CAALFM_CR05150WA
- CAALFM_CR07320CA
- CAALFM_CR07760WA
- CAALFM_CR10830CA
- COR1
- EMF1
- HFL1 (DNA polymerase epsilon noncatalytic subunit)
- ILV6 (acetolactate synthase regulatory subunit)
- IMG2
- MDJ2 (Mdj2p)
- MGE1 (Mge1p)
- MGM101 (Mgm101p)
- MRP17
- MRP2
- MRP20
- MRP21
- MRP7
- MRPL10
- MRPL19
- MRPL27
- MRPL36
- MRPL37
- MRPL6
- MRPL8
- MRPS9
- PAM17 (Pam17p)
- PAM18 (Pam18p)
- RIM1 (Rim1p)
- RRNL
- RRNS
- RSM22
- TIM44 (protein translocase subunit)
- YML6

GO term: mitochondrial matrix
The gel-like material, with considerable fine structure, that lies in the matrix space, or lumen, of a mitochondrion. It contains the enzymes of the tricarboxylic acid cycle and, in some organisms, the enzymes concerned with fatty acid oxidation.
Identifier: GO:0005759
Synonyms: mitochondrial lumen
Parent terms: is a intracellular organelle lumen; part of mitochondrion
Child terms with annotated genes: PAM complex, Tim23 associated import motor (5); gamma DNA polymerase complex (1); mitochondrial ribosome (55); mitochondrial processing peptidase complex (4); mitochondrial nucleoid (5)
